# SOX7 (SRY-box transcription factor 7)

Organism: Homo sapiens
Source: ChEA3 tissue library, urinary
Content: genes co-expressed with the factor in samples of this tissue

Co-expressed genes (300):
CD93, RHOJ, ADGRL4, BCL6B, MYCT1, PGF, ECSCR, ROBO4, DIPK2B, CDH5, ICAM2, PECAM1, HHEX, PRR29, APLN, MFNG, ITGA5, FAM43A, FGF16, TNFSF18, PALM2AKAP2, SYNJ2, ARHGEF15, PEAR1, S1PR1,
KDR, GRAP, CSGALNACT1, LYVE1, FKBP1A, CLEC14A, AFAP1L1, EMP1, FAM124B, PALMD, CLEC1A, GRK5, MMP1, CALCRL, EDN1, CEACAM21, MCAM, SRPX, ESM1, ANGPT2, ESAM, PCDH12, RP11-432I13.5, PLXND1, TNFRSF10C,
DYSF, PTP4A2P2, F2R, SLC35E4, CCDC188, ANKRD1, SEMA6B, ACVRL1, ECE1, HSPG2, ANKRD30BP3, GNG11, PTX3, SHE, RASIP1, FAM78A, JAM3, CAV1, LUZP6, ANXA2P2, CDK17, SWAP70, AC073621.2, CUBNP2, BMP6,
SULF2, GDPD5, RFX8, FLI1, SH2B3, RPS4XP4, SH2D3C, HHIP, PREX1, ENG, HBEGF, CCNYL1, RP11-298A10.2, RP11-298A10.1, LRRC8A, MSN, MARCHF3, TIE1, EHD2, PIGY, STEAP1B, CD34, DLL4, ZNF366, ITPRIP,
GPR4, RGS4, NRP2, MYLK2, LRRC8C, CAPN11, GALNT6, IL6STP1, EHD4, EGFL7, PDE2A, GIMAP8, SERPINE1, TMEM255B, HYAL2, CYTL1, TRIML1, TM6SF1, CXCL2, JAK1, ARHGDIB, EXOC3L1, TNFSF4, CNRIP1, ARHGAP31,
N4BP3, ATG4A, HECW2, CSF3, TM4SF1, AC008522.1, SEC14L1, SOX30, TIPE3, GIMAP1-GIMAP5, LIMS1, CFAP161, ARRB1, LRRC70, EEF1A1P13, PTPRE, BCL10, RASA3, SERPINB9, GIMAP4, THBS1, CALHM4, CAVIN3, ADAM15, GIMAP6,
RP11-693N9.2, GNAI2, DOCK4, RPS6KA2, RP2, SH3BGRL3, PMP22, INPP1, PTGS2, MAP4K4, GASK1B, TSPAN11, SHROOM4, SDR42E1P1, RALA, ELK3, BMX, CCN2, LTBP2, CD99, PARVB, ADAMTS18, SNAI1, SELE, ADA,
NMT2, TSPAN15, PPM1F, CCL2, HTR1B, FZD10, BST1, PCDHGA12, LUZP1, PRSS23, ARAP3, GNGT2, FGD5, INHBA, ADAMTS4, TXNDC5, FERMT3, CDK2AP1, TRPV2, LAMA4, VAMP5, STC1, TGFBR2, PROCR, TP53I11,
MTND4LP5, F2RL2, MAMLD1, MEDAG, PKIG, SPRY4, ACKR3, TRAM2, PDGFB, ANXA2, CD55, PXDN, DOCK9, SMAD1, KCTD10, RGS3, TCF15, ATP1B3, ABI3, NOTCH4, NUAK1, RALB, CLDN5, SERPINB8, ANXA2P3,
H1-8, CARD6, TIPE1, MSL3, TMSB4XP8, MYO5A, MSMP, FMNL3, P4HA3, ANKRD33, CCRL2, IL1B, SLC9B2, PRKCH, CH17-296N19.1, LYL1, TMEM88, EEF1A1P41, IL6, CD59, CASP12, GPRC5A, APOLD1, MOB3A, TSPAN18,
INKA2, INKA1, ARSJ, STK10, OSTF1, RP1-149A16.16, CETP, ADCY4, RAC2, RP13-401N8.3, SRPX2, TRAV8-5, RP11-432I13.6, SRMP1, ELL2, SSH1, F2RL3, SASH1, TAL1, ERG, RP11-872D17.8, MTUS1, MARCHF4, CYP2AC1P, RPL29P33,
HLX, MCTP1, CLEC12B, PRDM1, RP11-934B9.3, SRGN, CAVIN2, FLT1, PLAUR, EOGT, OR5AO1P, LRRC32, PLXNA2, RP11-208G20.2, GLCE, GS1-124K5.12, SEC24D, ANXA1, MTATP6P2, IER3, RP11-382A20.1, DOCK6, RP11-64D22.5, ZSWIM6, C11orf91
